Organism: Saccharomyces cerevisiae S288C
Source: Gene Ontology annotations
Aspect: biological process
Evidence codes: IBA biological aspect of ancestor; IDA direct assay; IEA electronic annotation; IGI genetic interaction; IMP mutant phenotype

Genes annotated directly (68):
- CDC39 (CCR4-NOT core subunit CDC39): involved in, IDA PMID:21406554
- MED11 (Med11p): involved in, IDA PMID:16263706
- JHD1: involved in, IGI with SGV1 PMID:17525156
- PDP3 (Pdp3p): involved in, IGI with RCO1 PMID:25104842; IGI with SGV1 PMID:25104842; IDA PMID:35273076
- MED2 (Med2p): involved in, IDA PMID:16263706
- SPT5: involved in, IMP PMID:19365074; IDA PMID:26945063; IMP PMID:26945063
- SPT4: involved in, IMP PMID:12554661; IDA PMID:26945063
- ESA1 (NuA4 histone acetyltransferase complex catalytic subunit ESA1): involved in, IGI with GCN5 PMID:19822662; IMP PMID:19822662
- SPT6 (chromatin-remodeling histone chaperone SPT6): involved in, IDA PMID:22308335
- CAF40 (CCR4-NOT core subunit CAF40): involved in, IDA PMID:21406554
- MED6 (mediator complex subunit MED6): involved in, IDA PMID:16263706
- RGR1 (Rgr1p): involved in, IDA PMID:16263706
- SOH1 (mediator complex subunit SOH1): involved in, IDA PMID:16263706
- SRB7 (Srb7p): involved in, IDA PMID:16263706
- XRN1 (chromatin-binding exonuclease XRN1): involved in, IMP PMID:23706738
- NOT3 (CCR4-NOT core subunit NOT3): involved in, IDA PMID:21406554
- POP2 (CCR4-NOT core DEDD family RNase subunit POP2): involved in, IDA PMID:21406554
- NAP1 (histone chaperone NAP1): involved in, IDA PMID:22308335
- PAF1 (Paf1p): involved in, IMP PMID:14710186
- RPT6 (proteasome regulatory particle base subunit RPT6): involved in, IMP PMID:11389845
- PFD1 (prefolding complex chaperone subunit): involved in, IGI with DST1 PMID:24068951; IMP PMID:24068951
- SRB2 (Srb2p): involved in, IDA PMID:16263706
- GIM5 (Gim5p): involved in, IGI with DST1 PMID:24068951; IMP PMID:24068951
- SUB1 (chromatin-binding transcription coactivator SUB1): involved in, IMP PMID:15692559
- KIN28 (TFIIH complex serine/threonine-protein kinase subunit KIN28): involved in, IMP PMID:27477907; IEA
- NOT5 (CCR4-NOT core subunit NOT5): involved in, IDA PMID:21406554
- EAF7 (Eaf7p): involved in, IMP PMID:24843044
- GCN5 (histone acetyltransferase GCN5): involved in, IGI with ESA1 PMID:19822662; IMP PMID:19822662
- ASF1 (nucleosome assembly factor ASF1): involved in, IDA PMID:22308335
- CDC73 (Cdc73p): involved in, IMP PMID:14710186; IBA
- ROX3 (Rox3p): involved in, IDA PMID:16263706
- MED7 (mediator complex subunit MED7): involved in, IDA PMID:16263706
- SRB6 (Srb6p): involved in, IDA PMID:16263706
- NUT1 (Nut1p): involved in, IDA PMID:16263706
- MED4 (Med4p): involved in, IDA PMID:16263706
- RPT4 (proteasome regulatory particle base subunit RPT4): involved in, IMP PMID:11389845
- YNG1 (Yng1p): involved in, IGI with RCO1 PMID:25104842; IGI with SGV1 PMID:25104842
- RSC6 (Rsc6p): involved in, IDA PMID:17081996
- EAF3 (Eaf3p): involved in, IMP PMID:24843044
- SIN4 (Sin4p): involved in, IDA PMID:16263706
- NPL3 (mRNA-binding protein NPL3): involved in, IDA PMID:18818768; IMP PMID:18818768
- VPS34 (phosphatidylinositol 3-kinase VPS34): involved in, IMP PMID:23335340
- GAL11 (Gal11p): involved in, IDA PMID:16263706
- TFG1 (transcription factor IIF subunit TFG1): involved in, IEA
- GIM3 (tubulin-binding prefolding complex subunit GIM3): involved in, IGI with DST1 PMID:24068951; IMP PMID:24068951
- MOT2 (CCR4-NOT core ubiquitin-protein ligase subunit MOT2): involved in, IMP PMID:11404327; IDA PMID:21406554
- LEO1 (Paf1-complex subunit LEO1): involved in, IMP PMID:14710186
- NUT2 (mediator complex subunit NUT2): involved in, IDA PMID:16263706
- SGV1 (cyclin-dependent serine/threonine protein kinase SGV1): involved in, IGI with CTK1 PMID:12972617; IGI with SPT5 PMID:12972617; IMP PMID:12972617
- CCR4 (CCR4-NOT core exoribonuclease subunit CCR4): involved in, IDA PMID:21406554
- YKE2 (tubulin-binding prefolding complex subunit YKE2): involved in, IGI with DST1 PMID:24068951; IMP PMID:24068951
- CDC36 (CCR4-NOT core subunit CDC36): involved in, IDA PMID:21406554
- SRB4 (Srb4p): involved in, IDA PMID:16263706
- FKH2 (forkhead family transcription factor FKH2): involved in, IGI with DST1 PMID:12702877; IGI with SPT4 PMID:12702877; IMP PMID:12702877
- MED8 (RNA polymerase II mediator complex subunit MED8): involved in, IDA PMID:16263706
- RPH1 (Rph1p): involved in, IGI with SGV1 PMID:17525156
- HMT1 (protein-arginine omega-N methyltransferase HMT1): involved in, IMP PMID:20053728
- DST1: involved in, IDA PMID:8876173
- PGD1 (Pgd1p): involved in, IDA PMID:16263706
- SRB5 (Srb5p): involved in, IDA PMID:16263706
- CET1 (polynucleotide 5'-phosphatase): involved in, IMP PMID:24172134
- CTK1 (cyclin-dependent serine/threonine protein kinase CTK1): involved in, IBA
- VPS15 (ubiquitin-binding serine/threonine protein kinase VPS15): involved in, IMP PMID:23335340
- CAF130 (CCR4-NOT core subunit CAF130): involved in, IDA PMID:21406554
- RTF1 (RNA polymerase-associated protein): involved in, IMP PMID:14710186
- CSE2 (Cse2p): involved in, IDA PMID:16263706
- EAF5 (Eaf5p): involved in, IMP PMID:24843044
- MED1 (Med1p): involved in, IDA PMID:16263706

Complexes and other annotated entities (3):
- CCR4-NOT mRNA deadenylase complex: involved in, IDA PMID:21406554
- Core mediator complex: involved in, IDA PMID:16263706
- EAF5-7-3 nucleosome disassembly/reassembly complex: involved in, IMP PMID:24843044

GO term: positive regulation of transcription elongation by RNA polymerase II
Any process that activates or increases the frequency, rate or extent of transcription elongation, the extension of an RNA molecule after transcription initiation and promoter clearance by the addition of ribonucleotides, catalyzed by RNA polymerase II.
Identifier: GO:0032968
Synonyms: positive regulation of RNA elongation from RNA polymerase II promoter; positive regulation of transcription elongation from RNA polymerase II promoter
Parent terms: is a positive regulation of DNA-templated transcription, elongation; is a regulation of transcription elongation by RNA polymerase II; is a positive regulation of transcription by RNA polymerase II
Regulates: positively regulates transcription elongation by RNA polymerase II
